photoreceptor cell differentiation
Rattus norvegicus, Gene Ontology annotations

The specialization of organization of a photoreceptor, a cell that responds to incident electromagnetic radiation, particularly visible light. An example of this process is found in Drosophila melanogaster.

Identifier: GO:0046530
Parent terms: is a neuron differentiation
Child terms with annotated genes: eye photoreceptor cell differentiation (65); photoreceptor cell development (68); photoreceptor cell fate commitment (3)
Aspect: biological process
Evidence codes: ISO sequence orthology

Genes annotated directly: acts upstream of or within, ISO (5):
- Bbs10 (Bardet-Biedl syndrome 10)
- Cfh (complement factor H)
- Elp6 (elongator acetyltransferase complex subunit 6)
- Epg5 (ectopic P-granules 5 autophagy tethering factor)
- Prcd (photoreceptor disc component)

Further genes annotated to more specific terms (81):
Sdk2 Crb1 Psen1 Samd7 Prdm1 Gngt1 Mfrp Pax6 Mir183 Ppp2r3a Nphp4 Gnat2 Tmem67 Ahi1 Bhlhe23 Nrl Ptn Crb2 Grk1 Vegfa Alms1 Cdhr1 Bbs4 Mir124-1 Dio3
Slc4a7 Pdgfb Sox9 Nphp1 Gnat1 Pde6c Rabl2 Ift20 Ccdc66 Fam151b Nr2e3 Bbs1 Sox8 Rpgrip1 Prom1 Rp1l1 Pcare Cnga3 Cabp4 Rbp3 Rp1 Rpgr Cngb1 Mir124-3 Tulp1
Rdh13 Mir96 Ndp Rom1 Samd11 Prph2 Arl3 Ihh Ttc8 Thy1 Casz1 Fscn2 Stat3 Mir124-2 Tmem216 Dscam Dzank1 Trpm1 Th Rorb Naglu Mfsd2a Ntrk2 Prkci Hcn1
Otx2 Cfap418 Olfm3 Mir182 Agtpbp1 Ift140
